Organism: Homo sapiens
Source: miEAA, miRPathDB GO Biological process mature

microRNAs (2):
- hsa-miR-186-5p
- hsa-miR-324-3p

microRNA set: polyamine metabolic process
